# BRCA1-B complex

Organism: Macaca mulatta
Source: Gene Ontology annotations
Aspect: cellular component
Evidence codes: IBA biological aspect of ancestor; IEA electronic annotation

A protein complex that contains the BRCA1-BARD1 heterodimer, BACH1 and TopBP1, and binds to DNA during S phase at DNA damage sites.

Genes annotated directly (4):
- BARD1 (BRCA1 associated RING domain 1): part of, IBA; IEA
- BRCA1 (BRCA1 DNA repair associated): part of, IBA; IEA
- BRIP1 (BRCA1 interacting helicase 1): part of, IEA
- TOPBP1 (DNA topoisomerase II binding protein 1): part of, IBA; IEA

Identifier: GO:0070532
Parent terms: is a nuclear protein-containing complex
